Organism: Homo sapiens
Source: Harmonizome dataset HuGE Navigator Gene-Phenotype Associations
Set type: phenotype
Association: gene-phenotype associations by automated GWAS curation
Measurement: genetic association by text-mining

Genes (27):
ACE, CD14, CTLA4, CYP17A1, FAS, HLA-A, HLA-B, HLA-C, HSPA1A, HSPA1B, HSPA1L, KIR2DL1, KIR2DL2, KIR2DL3, KIR2DL5A, KIR2DP1, KIR2DS1, KIR2DS2, KIR2DS3, KIR2DS4, KIR2DS5, KIR3DL1, KIR3DS1, NOD2, PSMB8,
PSMB9, TNF

Set: Spondylarthropathies
